# maintenance of translational fidelity

Organism: Bos taurus
Source: Gene Ontology annotations
Aspect: biological process
Evidence codes: IBA biological aspect of ancestor; ISS sequence or structural similarity

Suppression of the occurrence of translational errors, such as codon-anticodon mis-paring, during the process of translation of a protein using an mRNA template.

Genes annotated directly (4):
- A0A3Q1LNV2: involved in, IBA
- LOC511302 (small ribosomal subunit protein eS12): involved in, IBA
- RPS12 (ribosomal protein S12): involved in, IBA
- RPS23 (ribosomal protein S23): involved in, ISS

Identifier: GO:1990145
Parent terms: is a macromolecule biosynthetic process; part of translation
